GO term: Atg8 activating enzyme activity
Species: Arabidopsis thaliana
Database: Gene Ontology annotations
Description: Catalysis of the activation of the small ubiquitin-related modifier APG8, through the formation of an ATP-dependent high-energy thiolester bond.
Identifier: GO:0019779
Synonyms: APG7
Parent terms: is a ubiquitin-like modifier activating enzyme activity
Aspect: molecular function
Evidence codes: IBA biological aspect of ancestor; ISS sequence or structural similarity

Genes annotated directly (3):
- APG7 (ThiF family protein): enables, IBA; ISS PMID:12070171
- APG8A (Ubiquitin-like superfamily protein): enables, ISS PMID:12070171
- APG8H (Ubiquitin-like superfamily protein): enables, ISS PMID:12070171
